Organism: Homo sapiens
Source: Enrichr library Reactome 2022
Set type: genes taking part in a curated pathway
Resource: https://reactome.org/download-data

Genes (32):
GNB1, GRK1, CNGA1, PRKCQ, METAP1, GNB5, RCVRN, PRKCA, CAMKMT, GUCY2D, RHO, PPEF1, NMT2, CNGB1, PDE6G, METAP2, GUCY2F, RNF7, PDE6A, GRK7, GUCA1C, PDE6B, CHURC1-FNTB, GUCA1B, CALM1,
GNAT1, FNTA, NMT1, GRK4, RGS9BP, GNGT1, LOC118142757

Gene set: Inactivation, Recovery And Regulation Of Phototransduction Cascade R-HSA-2514859
